Set: cellular alcohol biosynthetic process (GO:0044108)
Species: Saccharomyces cerevisiae
Database: YeastEnrichr library GO Biological Process 2018
Set type: genes annotated to a Gene Ontology biological process

Genes (24):
ERG1, ERG10, ERG11, ERG12, ERG13, ERG2, ERG20, ERG24, ERG25, ERG26, ERG27, ERG28, ERG29, ERG3, ERG4, ERG5, ERG6, ERG7, ERG8, ERG9, HMG1, HMG2, MCR1, NCP1
